# LY-367,265

Organism: Homo sapiens
Source: DSigDB
Evidence: PubChem bioassay activity

Targets (19):
- TRHR (thyrotropin releasing hormone receptor)
- DRD1 (dopamine receptor D1)
- KCNH2 (potassium voltage-gated channel subfamily H member 2): Potency 7.0795 uM
- GMNN (geminin DNA replication inhibitor): Potency 14.1254 uM
- PAX8 (paired box 8)
- CYP2C19 (cytochrome P450 family 2 subfamily C member 19): Potency 6.3096 uM
- IDH1 (isocitrate dehydrogenase (NADP(+)) 1): Potency 12.9953 uM
- CYP3A4 (cytochrome P450 family 3 subfamily A member 4): Potency 5.0119 uM
- DRD2 (dopamine receptor D2)
- TDP1 (tyrosyl-DNA phosphodiesterase 1): Potency 9.2 uM; Potency 16.3601 uM
- ALDH1A1 (aldehyde dehydrogenase 1 family member A1): Potency 25.1189 uM
- DRD3 (dopamine receptor D3)
- CYP1A2 (cytochrome P450 family 1 subfamily A member 2)
- APAF1 (apoptotic peptidase activating factor 1)
- CYP2D6 (cytochrome P450 family 2 subfamily D member 6 (gene/pseudogene)): Potency 0.1995 uM
- IL1B (interleukin 1 beta)
- EHMT2 (euchromatic histone lysine methyltransferase 2): Potency 29.9349 uM; Potency 44.6684 uM
- CBX1 (chromobox 1): Potency 39.8107 uM
- NFE2L2 (NFE2 like bZIP transcription factor 2): Potency 23.1093 uM
